Curated gene-disease associations, DisGeNET
Organism: Homo sapiens
Each line gives the genes, then the name.

FGD4 -> CHARCOT-MARIE-TOOTH DISEASE, TYPE 4H
FIG4 -> CHARCOT-MARIE-TOOTH DISEASE, TYPE 4J
PDK3 -> CHARCOT-MARIE-TOOTH DISEASE, X-LINKED DOMINANT, 6
PRPS1 -> CHARCOT-MARIE-TOOTH DISEASE, X-LINKED RECESSIVE, 5
CHD7, SEMA3E -> CHARGE Syndrome
SAMHD1 -> CHILBLAIN LUPUS 2
ERF -> CHITAYAT SYNDROME
PTPN14 -> CHOANAL ATRESIA AND LYMPHEDEMA
ABCB4 -> CHOLESTASIS, INTRAHEPATIC, OF PREGNANCY 3
ATP8B1 -> CHOLESTASIS, INTRAHEPATIC, OF PREGNANCY, 1
NR1H4 -> CHOLESTASIS, PROGRESSIVE FAMILIAL INTRAHEPATIC, 5
IMPAD1 -> CHONDRODYSPLASIA WITH JOINT DISLOCATIONS, GPAPP TYPE
HDAC6 -> CHONDRODYSPLASIA WITH PLATYSPONDYLY, DISTINCTIVE BRACHYDACTYLY, HYDROCEPHALY, AND MICROPHTHALMIA
AFF4 -> CHOPS SYNDROME
GPR88 -> CHOREA, CHILDHOOD-ONSET, WITH PSYCHOMOTOR RETARDATION
SLC2A1 -> CHOREOATHETOSIS/SPASTICITY, EPISODIC
PRPH2 -> CHOROIDAL DYSTROPHY, CENTRAL AREOLAR 2
WAC -> CHROMOSOME 10p12-p11 DELETION SYNDROME
MEIS2 -> CHROMOSOME 15q14 DELETION SYNDROME
SH2B1 -> CHROMOSOME 16p11.2 DELETION SYNDROME, 220-KB
SH2B1 -> CHROMOSOME 16p11.2 DELETION SYNDROME, 593-KB
FRA16E -> CHROMOSOME 16p12.1 DELETION SYNDROME, 520-KB
USP7 -> CHROMOSOME 16p13.2 DELETION SYNDROME
LHX1, HNF1B -> CHROMOSOME 17q12 DELETION SYNDROME
TBX4 -> CHROMOSOME 17q23.1-q23.2 DELETION SYNDROME
TBX4 -> CHROMOSOME 17q23.1-q23.2 DUPLICATION SYNDROME
ZNF599 -> CHROMOSOME 19q13.11 DELETION SYNDROME, DISTAL
NRXN1 -> CHROMOSOME 2p16.3 DELETION SYNDROME
TAB2, ARID1B -> CHROMOSOME 6q24-q25 DELETION SYNDROME
FGFR1 -> CHROMOSOME 8p11 MYELOPROLIFERATIVE SYNDROME
FMR1 -> CHROMOSOME Xq27.3-q28 DUPLICATION SYNDROME
DNAAF2 -> CILIARY DYSKINESIA, PRIMARY, 10
RSPH4A -> CILIARY DYSKINESIA, PRIMARY, 11
RSPH9 -> CILIARY DYSKINESIA, PRIMARY, 12
DNAAF1 -> CILIARY DYSKINESIA, PRIMARY, 13
CCDC39, CCDC40 -> CILIARY DYSKINESIA, PRIMARY, 14
CCDC40 -> CILIARY DYSKINESIA, PRIMARY, 15
DNAL1 -> CILIARY DYSKINESIA, PRIMARY, 16
CCDC103 -> CILIARY DYSKINESIA, PRIMARY, 17
DNAAF5 -> CILIARY DYSKINESIA, PRIMARY, 18
